CINCA syndrome
Homo sapiens, Orphanet rare diseases and associated genes

A rare, genetic, cryopyrin-associated periodic syndrome (CAPS) characterized by neonatal onset of systemic inflammation, urticarial skin rash and arthritis/arthralgia resulting in severe arthropathy and central nervous system involvement (including chronic aseptic meningitis, brain atrophy and sensorineural hearing loss).

Identifier: ORPHA:1451
Parent terms: is a Genetic inflammatory or rheumatoid-like osteoarthropathy; is a NLRP3-associated autoinflammatory disease; is a Rare syndromic intellectual disability without multiple congenital anomalies/dysmorphic syndrome; is a Systemic diseases with anterior uveitis

Associated genes (1):
- NLRP3 (NLR family pyrin domain containing 3): disease-causing germline mutation(s), PMID:15801036 PMID:12032915
